thymic medullary epithelial cell
Homo sapiens, Harmonizome dataset TISSUES Text-mining Tissue Protein Expression Evidence Scores

Thymic stromal cells include thymic cortical epithelial cells, thymic medullary epithelial cells, and dendritic cells. (BRENDA Tissue and Enzyme Source Ontology, BTO_0004563)

Set type: tissue
Association: protein-tissue associations from automated text-mining of biomedical literature
Measurement: association by text-mining

Genes (90):
- AIRE (autoimmune regulator)
- FOXN1 (forkhead box N1)
- LTBR (lymphotoxin beta receptor)
- PRSS16 (serine protease 16)
- CD4 (CD4 molecule)
- CD80 (CD80 molecule)
- EGLN2 (egl-9 family hypoxia inducible factor 2)
- TRAF6 (TNF receptor associated factor 6)
- RELB (RELB proto-oncogene, NF-kB subunit)
- ATF7IP (activating transcription factor 7 interacting protein)
- CD40 (CD40 molecule)
- CHRNA1 (cholinergic receptor nicotinic alpha 1 subunit)
- PSMB11 (proteasome subunit beta 11)
- FOXP3 (forkhead box P3)
- LY6E (lymphocyte antigen 6 family member E)
- CSF2RB (colony stimulating factor 2 receptor subunit beta)
- CD40LG (CD40 ligand)
- RAG2 (recombination activating 2)
- CCR7 (C-C motif chemokine receptor 7)
- FBF1 (Fas binding factor 1)
- CLDN4 (claudin 4)
- INS (insulin)
- TBCA (tubulin folding cofactor A)
- MYL9 (myosin light chain 9)
- CCL22 (C-C motif chemokine ligand 22)
- ICA1 (islet cell autoantigen 1)
- TNFRSF11A (TNF receptor superfamily member 11a)
- LAMA4 (laminin subunit alpha 4)
- H3-7 (H3.7 histone (putative))
- ZBTB7A (zinc finger and BTB domain containing 7A)
- H3-3A (H3.3 histone A)
- H3-3B (H3.3 histone B)
- CTSV (cathepsin V)
- BATF3 (basic leucine zipper ATF-like transcription factor 3)
- PRKDC (protein kinase, DNA-activated, catalytic subunit)
- CCL21 (C-C motif chemokine ligand 21)
- TLR8 (toll like receptor 8)
- XCR1 (X-C motif chemokine receptor 1)
- HLA-E (major histocompatibility complex, class I, E)
- XCL1 (X-C motif chemokine ligand 1)
- GCM2 (GCM transcription factor 2)
- CIITA (class II major histocompatibility complex transactivator)
- IVL (involucrin)
- G6PC2 (glucose-6-phosphatase catalytic subunit 2)
- ELF5 (E74 like ETS transcription factor 5)
- HOXA3 (homeobox A3)
- IRF8 (interferon regulatory factor 8)
- COL2A1 (collagen type II alpha 1 chain)
- SPIB (Spi-B transcription factor)
- CD53 (CD53 molecule)
- TLR1 (toll like receptor 1)
- GUCY2D (guanylate cyclase 2D, retinal)
- ALYREF (Aly/REF export factor)
- SP100 (SP100 nuclear body protein)
- CCNT1 (cyclin T1)
- ZNF185 (zinc finger protein 185 with LIM domain)
- LTA (lymphotoxin alpha)
- TRAC (T cell receptor alpha constant)
- DGCR8 (DGCR8 microprocessor complex subunit)
- BCL3 (BCL3 transcription coactivator)
- EYA1 (EYA transcriptional coactivator and phosphatase 1)
- ELF3 (E74 like ETS transcription factor 3)
- MLANA (melan-A)
- PAX9 (paired box 9)
- IFNAR1 (interferon alpha and beta receptor subunit 1)
- SP3 (Sp3 transcription factor)
- DAXX (death domain associated protein)
- KRT17 (keratin 17)
- HLA-G (major histocompatibility complex, class I, G)
- HLA-DMA (major histocompatibility complex, class II, DM alpha)
- CD69 (CD69 molecule)
- CTLA4 (cytotoxic T-lymphocyte associated protein 4)
- GAD1 (glutamate decarboxylase 1)
- RIPK4 (receptor interacting serine/threonine kinase 4)
- OPA1 (OPA1 mitochondrial dynamin like GTPase)
- CDK9 (cyclin dependent kinase 9)
- CDR1 (cerebellar degeneration related 1)
- ETS2 (ETS proto-oncogene 2, transcription factor)
- CD55 (CD55 molecule (Cromer blood group))
- PHYH (phytanoyl-CoA 2-hydroxylase)
- CCL25 (C-C motif chemokine ligand 25)
- HLA-B (major histocompatibility complex, class I, B)
- CD59 (CD59 molecule (CD59 blood group))
- UBE2S (ubiquitin conjugating enzyme E2 S)
- FGF7 (fibroblast growth factor 7)
- IL2RG (interleukin 2 receptor subunit gamma)
- PPP1R14A (protein phosphatase 1 regulatory inhibitor subunit 14A)
- SDHB (succinate dehydrogenase complex iron sulfur subunit B)
- TLR6 (toll like receptor 6)
- MYH9 (myosin heavy chain 9)
